Fantasy
Homo sapiens, Enrichr library PhenGenI Association 2021

Set type: genes mapped to variants associated with a trait
Resource: https://www.ncbi.nlm.nih.gov/gap/phegeni

Genes (47):
- UNC5B (unc-5 netrin receptor B)
- FBXL2 (F-box and leucine rich repeat protein 2)
- COL19A1 (collagen type XIX alpha 1 chain)
- OR7K1P (olfactory receptor family 7 subfamily K member 1 pseudogene)
- GNAO1 (G protein subunit alpha o1)
- FGFBP1 (fibroblast growth factor binding protein 1)
- CDH13 (cadherin 13)
- FGFBP2 (fibroblast growth factor binding protein 2)
- LOC101928868 (uncharacterized LOC101928868)
- ESM1 (endothelial cell specific molecule 1)
- NELL1 (neural EGFL like 1)
- ASIC2 (acid sensing ion channel subunit 2)
- CC2D2A (coiled-coil and C2 domain containing 2A)
- FBXL5 (F-box and leucine rich repeat protein 5)
- C10orf53 (chromosome 10 open reading frame 53)
- CYB5AP5 (cytochrome b5 type A pseudogene 5)
- MIR8054 (microRNA 8054)
- PCBD1 (pterin-4 alpha-carbinolamine dehydratase 1)
- PAPPA (pappalysin 1)
- LDB2 (LIM domain binding 2)
- RPL32P14 (ribosomal protein L32 pseudogene 14)
- BRD7P6 (bromodomain containing 7 pseudogene 6)
- LOC100128993 (uncharacterized LOC100128993)
- OGDHL (oxoglutarate dehydrogenase L)
- WWP2 (WW domain containing E3 ubiquitin protein ligase 2)
- ZBED11 (zinc finger BED-type containing 11)
- SCEL (sciellin)
- ARHGAP18 (Rho GTPase activating protein 18)
- BST1 (bone marrow stromal cell antigen 1)
- OR1L8 (olfactory receptor family 1 subfamily L member 8)
- GBP1P1 (guanylate binding protein 1 pseudogene 1)
- TGFA (transforming growth factor alpha)
- ATP10B (ATPase phospholipid transporting 10B (putative))
- LOC401324 (uncharacterized LOC401324)
- TAGAP (T cell activation RhoGTPase activating protein)
- COL13A1 (collagen type XIII alpha 1 chain)
- OR1H1P (olfactory receptor family 1 subfamily H member 1 pseudogene)
- LOC101928446 (uncharacterized LOC101928446)
- RPL36AP21 (ribosomal protein L36a pseudogene 21)
- CCDC179 (coiled-coil domain containing 179)
- FNDC1 (fibronectin type III domain containing 1)
- AA06 (uncharacterized LOC100506677)
- CES5A (carboxylesterase 5A)
- LRRC8B (leucine rich repeat containing 8 VRAC subunit B)
- LOC147004
- CNKSR3 (CNKSR family member 3)
- SNX18 (sorting nexin 18)
